# fatty acid biosynthetic process

Organism: Canis lupus familiaris
Source: Gene Ontology annotations
Aspect: biological process
Evidence codes: IBA biological aspect of ancestor; IEA electronic annotation; ISS sequence or structural similarity

The chemical reactions and pathways resulting in the formation of a fatty acid, any of the aliphatic monocarboxylic acids that can be liberated by hydrolysis from naturally occurring fats and oils. Fatty acids are predominantly straight-chain acids of 4 to 24 carbon atoms, which may be saturated or unsaturated; branched fatty acids and hydroxy fatty acids also occur, and very long chain acids of over 30 carbons are found in waxes.

Genes annotated directly (4):
- HSD17B8 (hydroxysteroid 17-beta dehydrogenase 8): involved in, ISS; IBA; IEA
- LIPG (lipase G, endothelial type): involved in, IBA
- LPL (lipoprotein lipase): involved in, IBA
- PNLIPRP3 (pancreatic lipase related protein 3): involved in, IBA

Genes annotated directly: involved in, IEA (25):
- A0A8I3MMT1
- ABCD1 (ATP binding cassette subfamily D member 1)
- ABCD2 (ATP binding cassette subfamily D member 2)
- ACOT8 (acyl-CoA thioesterase 8)
- ACSF3 (acyl-CoA synthetase family member 3)
- ACSL4 (acyl-CoA synthetase long chain family member 4)
- ELOVL1 (ELOVL fatty acid elongase 1)
- ELOVL2 (ELOVL fatty acid elongase 2)
- ELOVL4 (ELOVL fatty acid elongase 4)
- ELOVL5 (ELOVL fatty acid elongase 5)
- ELOVL6 (ELOVL fatty acid elongase 6)
- ELOVL7 (ELOVL fatty acid elongase 7)
- FADS1 (fatty acid desaturase 1)
- FADS2 (fatty acid desaturase 2)
- HACD1 (3-hydroxyacyl-CoA dehydratase 1)
- HACD2 (3-hydroxyacyl-CoA dehydratase 2)
- HACD3 (3-hydroxyacyl-CoA dehydratase 3)
- HACD4 (3-hydroxyacyl-CoA dehydratase 4)
- HSD17B4 (hydroxysteroid 17-beta dehydrogenase 4)
- LOC479822 (acyl-coenzyme A synthetase ACSM2A, mitochondrial)
- NDUFAB1 (NADH:ubiquinone oxidoreductase subunit AB1)
- PLA2G1B (phospholipase A2 group IB)
- PLA2G2C (phospholipase A2 group IIC)
- SCP2 (sterol carrier protein 2)
- TMEM135 (transmembrane protein 135)

Genes annotated directly: involved in, IEA; IBA (5):
ACACA, ACACB, FASN, MLYCD, OXSM

Genes annotated directly: involved in, IBA; IEA (8):
HTD2, ACSM3, CBR4, ACLY, LIPC, MCAT, LOC479821, ACSM5

Further genes annotated to more specific terms (31):
PTGS2, PTGS1, ELOVL3, LTC4S, FADS3, SCD5, SCD, LIAS, PTGIS, PLA2G10, TECRL, PRXL2B, DAGLB, ALOX5, ALOXE3, PTGDS, ACOT7, TBXAS1, ACSBG1, TECR, ASAH2, ABHD3, ALOX15, THNSL2, PTGES2,
ALOX12B, MIF, ABHD2, PTGES, ABHD1, ACSBG2

Identifier: GO:0006633
Synonyms: fatty acid anabolism; fatty acid biosynthesis; fatty acid formation; fatty acid synthesis
Parent terms: is a fatty acid metabolic process; is a lipid biosynthetic process; is a monocarboxylic acid biosynthetic process
Child terms with annotated genes: unsaturated fatty acid biosynthetic process (23); lipoate biosynthetic process (1); fatty acid elongation (12); long-chain fatty acid biosynthetic process (9); very long-chain fatty acid biosynthetic process (13); short-chain fatty acid biosynthetic process (2); medium-chain fatty acid biosynthetic process (5); monounsaturated fatty acid biosynthetic process (1)
